Organism: Mus musculus
Source: Enrichr library Allen Brain Atlas 10x scRNA 2021
Set type: marker genes of a cell type
Resource: https://portal.brain-map.org/

Up-regulated or higher (36):
- Cabp1 (calcium binding protein 1)
- Cmc2 (C-X9-C motif containing 2)
- Cdyl2 (chromodomain protein, Y chromosome-like 2)
- Cxxc5 (CXXC finger 5)
- Pip4k2c (phosphatidylinositol-5-phosphate 4-kinase, type II, gamma)
- Il17ra (interleukin 17 receptor A)
- Tmem196 (transmembrane protein 196)
- Bok (BCL2-related ovarian killer)
- Arc (activity regulated cytoskeletal-associated protein)
- Naaladl2 (N-acetylated alpha-linked acidic dipeptidase-like 2)
- Pitpnm2 (phosphatidylinositol transfer protein, membrane-associated 2)
- Tbc1d30 (TBC1 domain family, member 30)
- Foxo3 (forkhead box O3)
- Tln1 (talin 1)
- Runx2 (runt related transcription factor 2)
- Hivep1 (human immunodeficiency virus type I enhancer binding protein 1)
- Mrpl48 (mitochondrial ribosomal protein L48)
- Arhgap15 (Rho GTPase activating protein 15)
- Tmem126a (transmembrane protein 126A)
- Tet3 (tet methylcytosine dioxygenase 3)
- Sdc2 (syndecan 2)
- Wwc1 (WW, C2 and coiled-coil domain containing 1)
- Napa (N-ethylmaleimide sensitive fusion protein attachment protein alpha)
- St6gal2 (beta galactoside alpha 2,6 sialyltransferase 2)
- Arhgef25 (Rho guanine nucleotide exchange factor 25)
- Zfp91 (zinc finger protein 91)
- Ankrd28 (ankyrin repeat domain 28)
- Man2a1 (mannosidase 2, alpha 1)
- Fam32a (family with sequence similarity 32, member A)
- Extl3 (exostosin-like glycosyltransferase 3)
- Eno1 (enolase 1, alpha non-neuron)
- Kcnv1 (potassium channel, subfamily V, member 1)
- Mettl9 (methyltransferase like 9)
- Fmnl1 (formin-like 1)
- Dnajc21 (DnaJ heat shock protein family (Hsp40) member C21)
- Inf2 (inverted formin, FH2 and WH2 domain containing)

Down-regulated or lower (6):
- Dpp6 (dipeptidylpeptidase 6)
- Pnma8b (PNMA family member 8B)
- Timp2 (tissue inhibitor of metalloproteinase 2)
- Chl1 (cell adhesion molecule L1-like)
- Dscaml1 (DS cell adhesion molecule like 1)
- Maf (MAF bZIP transcription factor)

Gene set: Mouse 203 L5 IT CTX
